# Groenouw type I corneal dystrophy

Organism: Homo sapiens
Source: Enrichr library Rare Diseases AutoRIF ARCHS4 Predictions
Set type: genes associated with a disease
Resource: https://amp.pharm.mssm.edu/geneshot/

Genes (200):
ABHD12, ABL1, ABR, AC079776.4, ACAP3, ACP2, AGAP3, ANAPC2, AP1B1, AP2M1, APH1A, ARF3, ARFGAP1, ARHGEF11, ARHGEF17, ARHGEF2, ARL8A, ATN1, ATXN7L3, BCL2L2, BMP1, BTBD2, C1QA, C1QB, C1QC,
CAPNS1, CAPZB, CD14, CD151, CD163, CD68, CD81, CDC42BPB, CENPB, CHMP4B, CHPF2, CIC, CLCN7, CLIP2, CLPTM1, CMKLR1, CNOT12, COL16A1, COL6A1, CRTAP, CSF1R, CTIF, CTSA, CTSB, CTSD,
CTSZ, CUEDC1, CYB5R3, CYFIP1, DNAJB2, DNAJC5, DNM2, DPP7, EFEMP2, EMILIN1, ENG, ERF, FAM20C, FCGRT, GAA, GAK, GALNT2, GANAB, GAS2L1, GAS6, GNA12, GNAI2, GNB1, GNB2, GPC1,
GRINA, GRN, IFITM10, INF2, INPPL1, ISLR, ITGB5, KIAA0930, KIFC3, KLF16, KRT12, LAMB2, LAMP1, LGALS1, LMF2, LRP1, LTBP2, LTBP3, MAN1B1, MAN2B1, MAP4, MAPK8IP3, METRNL, MGAT1, MGAT4B,
MGLL, MINK1, MMP14, MMP2, MOGS, MPRIP, MRC2, MTSS2, MXD4, MXRA8, MYO9B, NACC2, NAGLU, NBL1, NCOR2, NDST1, NFE2L1, NFIC, NFIX, NIBAN2, NUCB1, OGFR, OLFML2B, PCDHGC3, PDXK,
PHRF1, PIP5K1C, PLCB3, PLEKHM2, PLEKHO2, PLOD1, PLTP, PLXNB2, PLXND1, PNPLA6, PPARD, PPP1R12C, PPP1R9B, PSAP, PTPA, PXDC1, RAB35, RAB3IL1, RAB5C, RALGDS, RASSF4, RCN3, RNASE1, RNH1, RP11-295K3.1,
RPS6KA4, RRAS, RRBP1, RUSF1, SBF1, SCAF1, SCARA3, SDF4, SEC61A1, SELENON, SFXN3, SH3BP5L, SIRPA, SKI, SLC12A4, SLC16A3, SLC38A10, SLC39A13, SLC39A7, SLC4A2, SLCO2B1, SORBS3, SPARC, STAB1, TAOK2,
TBC1D2B, TBC1D9B, TFE3, TIMP2, TLN1, TMBIM1, TMEM127, TMEM259, TMEM63B, TNS3, TOLLIP, TOM1, TOM1L2, TPCN1, TPP1, TSPAN4, TTYH3, UPF1, USF2, VSIG4, WBP2, WDR81, ZC3H7B, ZCCHC24, ZDHHC5
